Organism: Homo sapiens
Source: ChEA3 tissue library, breast
Content: genes co-expressed with the factor in samples of this tissue

Co-expressed genes (300):
ZNF383, ZNF774, CCNB3P1, RP11-111M22.2, DRAXIN, FAM161A, CA5A, MRPS17P1, SAG, ZNF843, AICDA, TMEM236, IZUMO1, ATP1A4, SLC26A8, ASB18, RILPL2, TRMT10B, ZNF554, KIR3DX1, RNF125, ZNF620, CRX, OR7D2, KCNJ14,
NMNAT1, ZNF829, CA14, GPR82, ZBTB8B, AP4S1, MS4A10, NOS1, TRMT9B, PLA2G4D, ZNF566, AC111200.2, SLC36A2, RP11-586D19.1, RFTN2, ZNF713, ZNF556, C2orf92, AC156455.2, BRDT, ZNF726, AC008132.13, ZNF835, LRRC74B, GEMIN6,
UQCRHL, ZNF583, ATCAY, HYKK, SCN3B, AC025335.1, NPAP1, RP11-15G8.1, SCAI, ZNF345, MORN3, OLA1P3, SVOP, MACROD2, SNX29P2, RPS6KA5, RHBG, DDX50P1, HINFP, TNFRSF9, MTFMT, SPATA31C1, RP11-169L17.3, RP11-339B9.1, FRMPD1,
DDX25, ZNF793, MTCO1P25, BNIP3P28, ACBD7, TCF23, TCEANC2, ZNF430, ZNF674, KLHL33, CHST6, MRLN, CRPPA, ZNF716, C5AR2, RP11-231P20.2, TLCD3B, ZNF667, MTND2P12, ZNF850, NPFFR1, ZNF891, MCF2L2, TMEM116, RP5-1000K24.2,
IDO2, GALR1, ONECUT3, DNAL1, DGKB, LRRC57, CTD-2521M24.4, WDR31, TERF2, LPO, EFCAB11, ABHD18, NANOG, HSD17B2, HDIP1, C2orf81, DUX4L16, ZNF429, AC016712.1, ZNF283, MPLKIP, DUSP28, ZNF225, ZNF766, ZNF490,
ZNF506, SLC7A14, BCL2L14, PPP5D1P, DAPK2, ART4, GABPB2, SLC24A4, RP11-2I17.1, LCTL, ZNF90P3, ZFP14, IL12RB1, SLC16A10, TYW5, SCN2B, LRRTM4, YWHAQP5, EBPL, MISO1, RP1-296G17.3, MEIOC, ZNF665, SLC4A5, SLC27A5,
ZBTB8A, RP11-617J18.1, TMEM192, SLC15A1, DHODH, CHRNA7, HRH4, ASPA, KLRD1, NLRP12, LRTOMT, MDS2, FAM153CP, CLNK, TMEM266, RP11-74M13.4, RP11-307A17.2, NKAP, ZNF684, MTO1, FAM153B, SLC22A25, DNAI4, ZKSCAN3, ZNF396,
LRMDA, RP11-455G16.1, SEC14L6, SLC25A34, WHAMM, ZNF813, KIF6, LYRM4, LILRA5, ABHD1, RP11-791G16.2, ZNF765, CHST12, AGBL1, KCNA7, XPNPEP3, FBXW10, LRRC2, HSPE1P10, CORIN, PIGP, METTL2B, ZNF738, RILPL1, CASP8,
HAP1, ZNF844, INO80C, ARHGAP42P5, KCNE1, HMGB1P39, XKR9, SLC30A4, ZNF568, MAS1, TOGARAM2, THAP6, CFAP68, AGO3, LILRA2, AKAP5, AFG2A, CEP76, MSANTD1, CCL16, KCTD19, ATP6V0A2, RP11-266I3.1, ABRAXAS1, CCDC150,
RP1-34L19.1, TVP23C, DPY19L2P2, RP11-308D16.2, DCDC1, RYR3, HRK, ACOT11, SCIMP, YPEL1, ANXA13, ANKRD45, EFHC1, RPLP0P2, APOBEC3D, RP11-44D5.1, LRRC19, PAPOLG, SLC35E3, ZNF599, NICN1, PSPN, CSPG4P12, FBXO48, CRYBB2P1,
ZNF826P, HYAL4, SMIM31, PLCXD1, AC019109.1, ZNF8, ZNF419, CNBD2, ABCB5, NPHP1, CYB5R5, FAAP24, CTC-281F24.3, AC110926.4, BSND, PRR23C, RP11-58E21.1, GPALPP1, CLLU1, AP005901.1, RSPH3, ZNF619, AIRE, LRRC36, ACTR3C,
UNC13C, CYSLTR1, CFAP92, SLC47A1, RP11-365F18.3, DACT3, AC005281.1, CTB-134H23.3, CT476828.21, CT476828.5, SLC44A3-AS1, ZFPM2, ZNF562, RAD51D, ZNF445, PAAF1, YIPF4, LRP2BP, SLC60A2, GIPR, RPS6P20, ZNF549, CYP3A5, SPMIP8, RP11-12A20.6

Transcription factor: PKNOX1 (PBX/knotted 1 homeobox 1)
